Organism: Gallus gallus
Source: Gene Ontology annotations
Aspect: biological process
Evidence codes: IEA electronic annotation

Genes annotated directly: involved in, IEA (5):
- DKK3 (dickkopf WNT signaling pathway inhibitor 3)
- SALL1 (spalt like transcription factor 1)
- STRA6 (stimulated by retinoic acid 6)
- WNT11 (Wnt family member 11)
- WT1 (Wilms tumor 1)

Further genes annotated to more specific terms (1):
- A0A8V0YYW8

GO term: adrenal gland development
The process whose specific outcome is the progression of the adrenal gland over time, from its formation to the mature structure. This gland can either be a discrete structure located bilaterally above each kidney, or a cluster of cells in the head kidney that perform the functions of the adrenal gland. In either case, this organ consists of two cells types, aminergic chromaffin cells and steroidogenic cortical cells.
Identifier: GO:0030325
Parent terms: is a gland development; part of endocrine system development
Child terms with annotated genes: adrenal chromaffin cell differentiation (1)
